# CD4+ Tem

Organism: Homo sapiens
Source: xCell

Signature 1 from BLUEPRINT (10):
- MCF2L2 (MCF.2 cell line derived transforming sequence-like 2)
- ARHGAP15 (Rho GTPase activating protein 15)
- RPN2 (ribophorin II)
- TRAPPC2L (trafficking protein particle complex subunit 2L)
- MYO16 (myosin XVI)
- SPTAN1 (spectrin alpha, non-erythrocytic 1)
- RIC8A (RIC8 guanine nucleotide exchange factor A)
- TRADD (TNFRSF1A associated via death domain)
- ESYT1 (extended synaptotagmin 1)
- SLAMF1 (signaling lymphocytic activation molecule family member 1)

Signature 2 from BLUEPRINT (10):
CCR9, FBXL8, GPR25, LZTR1, RNPEPL1, SELPLG, SIT1, SMARCC2, TNFSF8, TRADD

Signature 3 from BLUEPRINT (22):
- ICOS (inducible T cell costimulator)
- MYO16 (myosin XVI)
- SLAMF1 (signaling lymphocytic activation molecule family member 1)
- RANBP9 (RAN binding protein 9)
- TRADD (TNFRSF1A associated via death domain)
- TRAT1 (T cell receptor associated transmembrane adaptor 1)
- CLIP1 (CAP-Gly domain containing linker protein 1)
- RGS1 (regulator of G protein signaling 1)
- SMAP1 (small ArfGAP 1)
- CDC14A (cell division cycle 14A)
- SPTAN1 (spectrin alpha, non-erythrocytic 1)
- CD2 (CD2 molecule)
- FBXL8 (F-box and leucine rich repeat protein 8)
- DNAJB1 (DnaJ heat shock protein family (Hsp40) member B1)
- HAUS3 (HAUS augmin like complex subunit 3)
- SEPTIN10 (septin 10)
- CTLA4 (cytotoxic T-lymphocyte associated protein 4)
- MCF2L2 (MCF.2 cell line derived transforming sequence-like 2)
- CCR9 (C-C motif chemokine receptor 9)
- COLQ (collagen like tail subunit of asymmetric acetylcholinesterase)
- SAMSN1 (SAM domain, SH3 domain and nuclear localization signals 1)
- DYNLT1 (dynein light chain Tctex-type 1)

Signature 1 from HPCA (139):
AHCTF1, APBA3, ARAF, ARHGAP15, ASB6, BAG3, BCAS2, BRPF1, C19orf53, CABIN1, CAPZB, CCNT1, CCR9, CD2, CD3E, CD4, CD40LG, CD5, CD52, CDC14A, CDC37, CDC73, CGRRF1, CNOT1, COG4,
COL5A3, COLQ, COPB1, COPS6, CTLA4, CXCR3, DCTN6, DDX56, DNAJB1, DYNC1H1, DYNLT1, E4F1, ECPAS, EIF3A, EIF3G, ELAC2, EMD, ESS2, ESYT1, FBXL8, FBXO31, FYCO1, GIPC1, GIT1, GOLGA7,
GOLGB1, GORASP2, GPI, GPSM3, GRM3, HAUS3, IBTK, ICOS, IDE, IK, IL10RA, ITIH4, ITK, JMJD6, JTB, MAML1, MAPKAPK5, MARK3, MCF2L2, MKNK1, MORC2, MTMR6, MUS81, MYO16, N4BP1,
NDUFB2, NECAP2, NFKB1, NFRKB, NOL6, NSD1, PABPC3, PGK1, PLCL1, PSMD9, PVRIG, RABGGTA, RANBP9, RBL1, RBM10, RGS1, RIC8A, RIPK1, RNF7, RNPEPL1, RPN2, RRM1, RRS1, RWDD1, S100A11,
SAMSN1, SEC24C, SELPLG, SEPTIN10, SEPTIN9, SF3A1, SF3B2, SLAMF1, SLC35B1, SLC38A10, SLC9A6, SMAP1, SOS1, SPSB3, SPTAN1, SRRT, SSR2, STX17, TAF10, TAF1B, TBCC, TCF20, TCF25, THUMPD1, TNIP2,
TRADD, TRAF1, TRAPPC2L, TRAPPC4, TRAT1, TUFM, UBIAD1, USP10, USP36, VPS54, XPC, ZC3HAV1, ZFYVE9, ZNF394

Signature 2 from HPCA (53):
STUB1, CD5, SPTAN1, ESYT1, UBASH3A, CD6, LTA, DLEC1, NCK2, TNFRSF4, GPR15, CCR9, GZMK, ARHGAP15, RPS21, TRADD, NCDN, DNAJB1, CCR8, TRAT1, H3C1, CTLA4, CD28, CCR2, OSM,
TKTL1, RPL38, IL5RA, ITGB7, CCR6, CD48, CCR4, KLRB1, RRS1, KBTBD4, GALNT8, NOP53, SAMSN1, CD40LG, LTK, TNFSF8, AIRE, MCF2L2, HMGN4, KRT1, FXYD7, TPO, CDC14A, PDCD1, DNAI2,
GPR171, ERN1, FBXL8

Signature 3 from HPCA (10):
- MYO16 (myosin XVI)
- RIC8A (RIC8 guanine nucleotide exchange factor A)
- ARHGAP15 (Rho GTPase activating protein 15)
- SPTAN1 (spectrin alpha, non-erythrocytic 1)
- MCF2L2 (MCF.2 cell line derived transforming sequence-like 2)
- SLAMF1 (signaling lymphocytic activation molecule family member 1)
- TRAPPC2L (trafficking protein particle complex subunit 2L)
- TRADD (TNFRSF1A associated via death domain)
- RPN2 (ribophorin II)
- ESYT1 (extended synaptotagmin 1)

Signature 1 from NOVERSHTERN (44):
AIRE, ARHGAP15, CCR2, CCR4, CCR6, CCR8, CCR9, CD28, CD40LG, CD48, CD5, CD6, CDC14A, CTLA4, DLEC1, DNAJB1, ERN1, FBXL8, FXYD7, GALNT8, GPR15, GPR171, GZMK, H3C1, IL5RA,
ITGB7, KLRB1, KRT1, LTA, LTK, MCF2L2, NCK2, NOP53, OSM, PDCD1, RPL38, RPS21, RRS1, SAMSN1, TNFRSF4, TNFSF8, TPO, TRADD, TRAT1

Signature 2 from NOVERSHTERN (15):
CCR9 CD40LG CD48 GALNT8 AIRE TRAT1 CCR2 LTK ERN1 NOP53 KLRB1 CCR6 CCR8 MCF2L2 TPO

Signature 3 from NOVERSHTERN (15):
AIRE CCR2 CCR6 CCR8 CCR9 CD40LG CD48 ERN1 GALNT8 KLRB1 LTK MCF2L2 NOP53 TPO TRAT1
